Organism: Homo sapiens
Source: MSigDB 2026.2.Hs, Human Phenotype Ontology

Members (5):
- TGFB1 (transforming growth factor beta 1)
- IL10RB (interleukin 10 receptor subunit beta)
- DCLRE1B (DNA cross-link repair 1B)
- CARD8 (caspase recruitment domain family member 8)
- TRAF3 (TNF receptor associated factor 3)

Gene list: HP_PANCOLITIS
Pancolitis. Inflammation of the entire colon. [PMID:16189424]
Exact source: HP:0033256
